# GO0042325 regulation of phosphorylation

Organism: Homo sapiens
Source: miEAA, miRWalk GO mature

microRNAs (26):
- hsa-let-7b-5p
- hsa-miR-1-3p
- hsa-miR-124-3p
- hsa-miR-1260b
- hsa-miR-155-5p
- hsa-miR-183-5p
- hsa-miR-1914-5p
- hsa-miR-192-5p
- hsa-miR-193b-3p
- hsa-miR-197-3p
- hsa-miR-215-5p
- hsa-miR-222-3p
- hsa-miR-26b-5p
- hsa-miR-29c-3p
- hsa-miR-320a-3p
- hsa-miR-335-5p
- hsa-miR-340-5p
- hsa-miR-34a-5p
- hsa-miR-373-3p
- hsa-miR-484
- hsa-miR-503-5p
- hsa-miR-562
- hsa-miR-615-3p
- hsa-miR-7-5p
- hsa-miR-92a-3p
- hsa-miR-93-3p
